Organism: Canis lupus familiaris
Source: Gene Ontology annotations
Aspect: biological process
Evidence codes: IEA electronic annotation

Genes annotated directly (3):
- ATF4 (activating transcription factor 4): involved in, IEA
- EPHA2 (EPH receptor A2): involved in, IEA
- PROX1 (prospero homeobox 1): involved in, IEA

GO term: lens fiber cell morphogenesis
The process in which the structures of a lens fiber cell are generated and organized. This process occurs while the initially relatively unspecialized cell is acquiring the specialized features of a lens fiber cell. A lens fiber cell is any of the elongated, tightly packed cells that make up the bulk of the mature lens in a camera-type eye.
Identifier: GO:0070309
Synonyms: lens fiber cell morphogenesis during differentiation; lens fibre cell morphogenesis
Parent terms: is a cell morphogenesis; part of lens morphogenesis in camera-type eye; part of lens fiber cell development
